DISEASES Curated Gene-Disease Association Evidence Scores 2025
Organism: Homo sapiens
Source: Harmonizome
Disease gene evidence scores by manual literature curation

## Myelofibrosis
A myeloma that is located_in the bone marrow which results_in bone marrow being replaced by fibrous (scar) tissue. (Human Disease Ontology, DOID_4971)
Genes: CALR, JAK2, TET2, MPL, IDH2, IDH1

## Gout
Hereditary metabolic disorder characterized by recurrent acute arthritis, hyperuricemia and deposition of sodium urate in and around the joints, sometimes with formation of uric acid calculi. (Experimental Factor Ontology, EFO_0004274)
Genes: ABCG2, SLC2A9, PRPS1, HPRT1, SAA2, SAA1

## Osteochondrosis
An ischemic bone disease that results_in necrosis followed by regrowth in children and teens located_in bone. (Human Disease Ontology, DOID_8125)
Genes: COL2A1

## Vitiligo
A disorder consisting of areas of macular depigmentation, commonly on extensor aspects of extremities, on the face or neck, and in skin folds. Age of onset is often in young adulthood and the condition tends to progress gradually with lesions enlarging and extending until a quiescent state is reached. (Experimental Factor Ontology, EFO_0004208)
Genes: PTPN22, NLRP1

## Achondroplasia
An osteochondrodysplasia that results_in dwarfism which has_material_basis_in abnormal ossification of cartilage in located_in long bone. (Human Disease Ontology, DOID_4480)
Genes: FGFR3

## Thalassemia
OMIM mapping confirmed by DO. [LS]. (Human Disease Ontology, DOID_10241)
Genes: ATRX, HBB, HBA1, HBA2

## Neurofibromatosis
Genes: NF1

## Fibrosarcoma
Genes: ABCB7, PDGFB, COL1A1

## Citrullinemia
An urea cycle disorder that involves the accumulation of ammonia in the blood. (Human Disease Ontology, DOID_9273)
Genes: ASS1, SLC25A13

## Strabismus
Genes: CHN1, MAFB

## Hypophosphatasia
OMIM mapping confirmed by DO. [SN]. (Human Disease Ontology, DOID_14213)
Genes: ALPL

## Rosacea
Genes: HLA-DQB1, HLA-DQA1, HLA-DRB1, GSTM1

## Aniridia
OMIM mapping confirmed by DO. [SN]. (Human Disease Ontology, DOID_12271)
Genes: PAX6

## Pentosuria
Pentosuria is an inborn error of metabolism which is characterized by the excretion of 1 to 4 g of the pentose L-xylulose in the urine per day. (Orphanet Rare Disease Ontology, Orphanet_2843)
Genes: DCXR

## Adrenoleukodystrophy
A leukodystrophy that disrupts the breakdown of very-long-chain fatty acids resulting in progressive brain damage, failure of the adrenal glands and eventually death. (Human Disease Ontology, DOID_10588)
Genes: ABCD1

## Ocular albinism 1
Genes: GPR143

## Hypokalemic periodic paralysis
OMIM mapping confirmed by DO. [SN]. (Human Disease Ontology, DOID_14452)
Genes: SCN4A, CACNA1S

## Sideroblastic anemia with B-cell immunodeficiency, periodic fevers, and developmental delay
Genes: TRNT1

## Hyperkalemic periodic paralysis
OMIM mapping confirmed by DO. [SN]. (Human Disease Ontology, DOID_14451)
Genes: SCN4A

## Familial periodic paralysis
Genes: SCN4A, CACNA1S

## Familial glucocorticoid deficiency
Genes: MRAP, MC2R, NNT, MCM4, TXNRD2

## Hypophosphatemia
Genes: SLC34A3, CLCN5, PHEX, FGF23, ENPP1, DMP1

